CCDC169-SOHLH2 (CCDC169-SOHLH2 readthrough)
Homo sapiens, ChEA3 tissue library, liver

Content: genes co-expressed with the factor in samples of this tissue

Co-expressed genes (300):
AC018867.1 RP11-505K9.3 CDRT15P5 RP11-5A11.2 CTD-2272D18.2 SCAND3P1 RPL31P54 RPSAP66 MCFD2P1 RP1-138B7.6 MTND2P13 RP11-288G3.3 OR10V3P THAP12P2 TXNP6 NACA2 RPS18P6 FAHD2P1 USP9YP21 RPL7AP14 CLEC19A RP11-144L1.8 TNFSF9 CASP1P2 SNRPCP4
TRIM6-TRIM34 RPL21P129 RPL5P35 PAICSP6 SYNPR RP11-353H3.1 RP11-690I21.1 AL513122.1 SLC22A14 AC003682.17 RP11-116B19.2 MTCYBP32 AC131263.1 IGKV1OR9-2 POU1F1 GDPD2 APOBEC1 ABHD17C MIA MEMO1P1 RP11-345K20.2 RP11-576C12.1 SERPINB13 RP11-688H10.1 SLCO6A1
RNF6P1 GAPDHP25 SPRR2F ARHGAP19-SLIT1 ZNF736P9Y GDF15 ANXA2P2 OR4F13P RPL29P14 CA9 PTPRR ALDOA RP11-69L16.5 CD70 RP11-203L2.3 DBF4P1 RPL30P11 RAET1K NIPSNAP2 AC091492.2 AC073410.1 ZFP64 RP1-27O5.3 NELL1 CCNJL
CXCL5 AC037459.4 WDR45B AC022182.2 ERO1A PRICKLE3 RPL3P1 CTB-75G16.1 PRELID2 AC159540.14 CD320 ZNF732 FUT9 ZNF215 RP11-460N11.2 RP11-123C21.2 RP11-697E2.6 RP11-45M22.4 CDC42EP5 CTD-2623N2.3 UBC CROCCP4 QPCTL TCTN3 CLDN4
NPM1P26 CTD-2349B8.1 FBXL2 RPL18A CTD-3105H18.16 EPCAM DNAAF6 GAPDH FHIP1A NEK6 ZNF454 SLIRP-OT1 AREG FTLP6 RNASEH1P1 CLPS FHL2 NCBP2 CTAGE6 RP11-313J2.1 NELL2 ALX1 NMU PGK1 FRG1GP
PSPH PDLIM4 RP11-603J24.9 DLL3 GLMN RPS4XP14 PGAM1 GAPDHP70 THOC3 DND1 MAGEB10 NKX2-5 PMAIP1 PAM MRPL58 BBS7 STMN4 AP005901.1 SPAG17 PPIAP11 KYAT3 RP11-730A19.5 NAP1L6P CTSE SEC14L1P1
IFNGR2 RTCA AC012358.4 CTF1 MTMR8 GPR12 CSTB CNPY1 ING2 ACTG1P3 HSPE1P10 ULBP2 ZSCAN20 TAGLN3 ZNF98 ADORA2B CTB-134H23.2 OVOL1 BMP7 RP11-77K12.1 TTF1 GAP43 AC007969.5 ZNF547 NPM1P37
CSTF2 B4GALT4 TTLL9 RP11-613M10.8 MYH15 MAD2L1 PCSK5 RNF183 AC005176.2 PFKFB4 GRHL3 HROB DPPA3 SDCBP LRFN5 PSPHP1 MORN4 BSG GPR160 RP11-729L2.2 POF1B CDK7 CLDND2 CLDN18 OSBPL10
AL513412.1 ZNF749 DEAF1 KLF5 TMEM216 SYCE1L BNIP3 SMPDL3B CCDC43 NEDD1 NUP37 HDAC2 RP11-73M18.2 AC010287.1 ZSWIM3 MIPEP RSL24D1 PBDC1 RFPL4AP6 GTF2H1 PLIN3 TAMM41 DDX47 PCDHA9 POLR2M
TRABD2A CFAP53 DUS4L DRG1 ROR2 MSX2 SMS ZNF584 IMPDH1P10 ZNF256 CDH17 GOLPH3L PREP LRRC66 CLIC1 FOXO3B SPTLC1 PWP1 KANSL2 PODNL1 VDAC2 CRIPTO3 SLC10A4 ZNF296 AL031664.1
ALDH18A1 HAUS1 CFAP119 RPS9P1 PARPBP GARS1 SYT6 CTU1 SUV39H2 HHLA2 HDDC2 MEAK7 CAPG ALOX5 ACTG1P21 TNFRSF19 NEFM SLC16A4 LVRN RFT1 LAMTOR3 CENPQ AC016549.1 TIMM29 PIERCE1
RARS1 MYDGF ENO2 GNL2 CHEK1 ZNF20 ST6GALNAC5 MKRN2 DRD5 NEFL MFAP1 IMPG2 NAA35 ANO6 LDAF1 GRSF1 TMED3 TPI1 LEMD1 CDCA2 SLC1A5 FBXO34 TRIM59 TRIM16 ZNF670
